17683608-TableS2
Mus musculus, Enrichr library GeneSigDB

Study: PMID:17683608
Set type: gene signatures transcribed from tables of published papers
Resource: https://pubmed.ncbi.nlm.nih.gov/22110038/

Genes (707):
Casd1, Zfp691, Plekha1, Nup98, Tle1, Shq1, Setd1a, RP23-244H7.4, Fignl1, Myh7, Trmt10a, Noc4l, Enoph1, Seh1l, Bub3, Gstm4, Mcmbp, Arl5a, Timeless, Ppp5c, Gpn2, Ube2s, Grwd1, Tek, Isyna1,
Tial1, Slc2a1, Cecr2, Shroom2, Ddc, Zfp7, Arrdc4, Magoh, Usp43, Prdm2, Inava, Cbx7, Mif4gd, Bdh1, Cnbp, Cep85, Ppat, Pnpt1, Bola2, Mrto4, Mtss1, Vrk3, Ap1ar, Wdr77, Ivns1abp,
Zfp583, Dedd2, Timcc, Ark2c, Wdr3, Bex1, Ptdss2, Ankrd11, Sumo3, Triml1, Cd2bp2, Slc72a1, Rnf44, Spry2, Snrnp48, Dhx38, Slc7a5, Prpf3, Lin28a, Plk1, 2410124H12Rik, Adam19, Adk, Suv39h2, Chd1l,
Cdca8, Rhpn2, Dut, Mtcl1, Map4k1, H2-Q10, RP23-175C13.1, Smarcad1, Tubgcp5, Rad17, Tmsb15l, Cnot4, Slc39a10, Tamm41, Prag1, Wdr86, Hspbap1, Kcnk6, Eml4, L1td1, Rab4a, Grtp1, AL513352.2, Anp32e, 2410002F23Rik,
B3gnt7, Dok2, Lpl, Cdyl, Dctpp1, Cul4b, Cth, Nr4a1, Mtmr4, Mlh3, Hs3st3b1, Pprc1, Tmem183a, Eef1e1, Appbp2, Matr3, Sema4b, Tmem161b, Sack1e, Mrps11, Gdpgp1, Krt18, Mphosph6, Pold3, Tjp1,
Sinhcaf, Cxadr, Csnk2a2, Cdc6, Ripk4, Lsm3, Sf3b3, Large2, Crip1, Gcdh, Taf5l, Tyw3, Tacc2, Nfatc2ip, Nr6a1, Nolc1, Fmr1nb, Fut4, Coil, Sp4, Dbt, AU019823, Coa7, Piga, Fsaf1,
Rps6ka1, Pnrc2, Trim25, Ppp1r1a, AC163646.1, Kif11, Cln3, Nsmce4a, Zfp105, Nudc, Pcnt, Nol9, Ptch1, Zfp473, Tubb2b, Arid1a, Cenpe, Gpn3, Cgnl1, Dhdh, Exo1, Tnpo1, Trmt11, Chd7, Rps4l,
Hvcn1, RP23-162K2.4, Tmem88, B3gnt5, Pagr1a, Hbs1l, Naprt, Ipo7, Sall1, Lad1, Usp36, Klhdc3, Orc6, Adipor1, Rpp25, Baz2a, Tro, Szt2, AI428936, Usp10, Rundc3b, Akap8, Arl5b, St14, Reep6,
Lsm6, Dgcr8, Tex15, Rpl11, Paf1, Usp1, Cthrc1, Eif4ebp2, Frmd4b, Spint2, Thoc3, Sympk, SNORD14, Rcc1, Polr3c, Mtr, Mpzl3, Sall4, Igfbp4, Igsf9, Mtmr14, Fkbp4, Prcp, Ahctf1, Pop5,
Drosha, Szrd1, Rab11fip1, Cdc7, Rrp8, Lpcat1, Tle4, Mpzl2, Slc1a5, SNOU105B, Adh5, Arhgap19, Gatd1, Pcgf2, Nup160, Ctbp2, Med9, Lsr, Cox11, Mtfp1, Manba, Snhg3, Plekhf2, Pard6b, Gldc,
Polr3e, Igf2bp3, Nars2, Llgl2, Ror1, Marcksl1, Ino80e, Lyar, Rbm8a2, Elf3, Btf3l4, Phf3, Zfp709, Rims2, Kmt5c, Uba2, Lig3, Ctf1, AC098722.1, Orc1, Srm, Prune1, Mkrn3, Etl4, Cnot1,
Slc39a4, Syf2, Tmc4, Exosc6, Zfp566, Wdr73, Ddx46, Kdm1a, Shtn1, Gar1, Calm3, Rapgef5, BX548253.2, Rangrf, Cpxm1, Tex19.1, Prorsd1, Mir126a, Nfkbib, Ppp2r2d, Naa25, Csrnp1, Cdc14a, Faf1, Psma1,
Hdac6, Dicer1, Arln, Trim28, Rps3, Edrf1, Slc6a15, Larp7, Ing5, Zfp568, Prmt6, Rab3ip, Imp4, Vill, AC109232.1, Fgd4, Dnajc11, Slc25a15, Dgkk, Rbpms, Prickle1, Bend3, H19, Dsp, Gm9895,
Peg3, Epop, Dlc1, Stk38l, BC016423, Spns1, Tmem69, Mrps12, SNORD50, Mcm2, Mageb16, Stxbp2, Foxj3, Prpf38a, Prkcz, Ccdc117, Srsf4, Dennd2c, AC122186.1, Cdc42, Kbtbd8, Elp5, Tsg101, Smim10l2a, Trnt1,
Pkp4, Rinl, Ccdc9, Knop1, 2610318N02Rik, Trmt44, Med25, AC164004.4, Ocln, Dtwd2, Rhox6, Pum1, Map3k1, Snip1, Ptpn6, Dnajc21, Bcas2, Fem1b, Lcmt1, Cdk11b, Cox7a1, Trim6, Dmac2, Ap1s3, Rassf7,
Dmap1, Alg6, Fam89a, Lrp2bp, Acvr2b, Ptch2, Yap1, Igsf23, Mterf3, Zfp42, Tceal1, Ddx51, Xpo6, Naf1, Dkk3, Rbx1, A430005L14Rik, Nme3, Lrrc3, Gga2, Psmd13, Caap1, Ing3, Klf5, Ehhadh,
Rbm34, Gatad2a, Taf7, Lipt2, Npl, Tex30, Sgf29, Cldn6, Kmt5b, Dhcr24, Nup62, RP23-38E20.5, D030056L22Rik, Sphk2, Trim27, Paxip1, Dnmt3l, Arid3b, Tmem170, Cd180, Snrpa1, Glul, Slc16a1, 1700001L05Rik, Scyl1,
Cdt1, Bex2, Emid1, G3bp2, Tufm, Ucp2, Cox6b2, Prmt1, Epcam, Cgn, Tulp2, Twf2, Krtcap3, Upp1, Alkbh2, Nasp, Gk5, Kazn, Nrf1, Urb2, AI747699, Taf1c, Ubap2l, Gmnn, Cdc42se2,
Tiam1, Ak2, Hic2, Palb2, Folr1, Mbtps2, Pstk, AC122428.2, Nsd1, Smim48, Dffb, AC124134.1, Dffa, Mybl2, Sod1, Gsta4, Hk2, Eif4e, BC055324, Larp4, Zbtb8os, Lig1, Usp48, Brwd3, Itga6,
Ybx1, Icam1, Polr3g, Hells, Hmgn5, Epb41l5, Mtf2, Gjb5, Pold1, Zdhhc15, Pcgf6, Zfp422, Epha4, Mrpl20, Dpf1, Pramel13, Rhbdf2, Ruvbl2, Cmtm8, Setdb1, Hnrnpd, Tjp2, Trap1a, Snord34, Ung,
Atp9a, Ebna1bp2, Atad3a, Rad54l, Lrrc47, Pou5f1, Slc38a1, Rtn2, Cyb561, Tbx20, Aggf1, Zfp667, Zfp280b, Ntf5, Tab3, Cct3, Blm, Dhcr7, Pnpo, Shroom3, Ncoa3, Slc2a3, Mcl1, Nol8, Zmym1,
Utp15, Pigh, Shmt1, Slc25a38, Mtg1, Adat1, Slc37a1, Tcp11, Rasl11b, Gnl2, Eme1, Gab1, Ciapin1, Mfsd2a, Icosl, Egln3, Ube2d3, Trim33, Cenpa, Swt1, Nxf3, Rybp, AK3L1, Akap12, Bdp1,
Pithd1, Zfp185, Mphosph10, Gprasp1, RP23-158M12.2, Pigo, Nmb, Igf2bp1, Ptov1, Stx3, Mrpl46, Ercc8, Rabggtb, Tead2, Cenpw, Drc8, Ddt, Dcaf12l1, Tma16, RP23-207H18.3, Tfcp2l1, Slc44a4, Hspa14, AC166351.2, Tomm40,
Ubald2, Sigirr, Gstcd, Nectin2, BC049349, Rlim, Pfkfb1, Mtus1, Nhp2, Gtf3c2, Fastkd3, Eed, Aunip, Rps9, Pawr, Gpatch3, Zfp82, Esyt3, Dusp12, Traf4, Mycbp, Cyp2d33-ps, Dgkz, Slc25a13, AC125276.1,
Taf5, Fzd7, Fhl1, Rab17, Tbc1d16, Ankrd10, Nrk, Setd4, Ppp1r14a, Zwint, Ubfd1, Afdn, Fbxo42, Jup, Dmtn, Ppa1, Tlk2, Miga1, Api5, AI836003, Snrnp40, Syde2, Mtmr7, Tarbp2, Metap1,
RP23-365O6.1, Rps6ka6, RP23-292J9.1, Actb, Nip7, Fasn, Zfp574, Eya3, Wee1, Atmin, Plagl1, Cdc25a, Tspan13, Rif1, Polr2h, Zfp644, Ddx20, Yrdc, Synpo2l, Kdm2b, Kif2c, Tinf2, Dppa5a, Gpc3, Tut4,
Chchd4, Slc29a2, Arhgap9, Msh2, Dnttip2, Ankrd35, Mycn, Znrf2, Aass, L3mbtl2, Mrpl19, Rnpc3, N4bp2, AC152164.3, Znhit3, Ivd, Esrp2, Sars2, Nras, Ppp1r42, Sephs2, Mreg, Dapk1, Clp1, Zdhhc23,
Ap5m1, Fam169a, Jade3, Hus1, Cep295, Psmc4, Zfp689, Smagp, Tgif2, Rwdd2a, Kmt2b, Fbxo15, Il33, Kif22, Mageh1, Smg1, Pex10, Rffl, Pdcd2l, Med8, Gtf2e2, Otud4, Rpl14, Cdc42bpg, Rbm3,
Slc16a6, Tcf7l1, Elovl6, Wbp11, Atp1b1, Acp5, Slc1a3
